# MAPT-IT1

Organism: Homo sapiens
Source: Enrichr library lncHUB lncRNA Co-Expression
Set type: genes whose expression correlates most with the named gene across public RNA-seq samples
Resource: https://amp.pharm.mssm.edu/lnchub/

Genes (100):
- LDLRAD4 (low density lipoprotein receptor class A domain containing 4)
- NDRG4 (NDRG family member 4)
- APLP1 (amyloid beta precursor like protein 1)
- PLCD4 (phospholipase C delta 4)
- TERF2IP (TERF2 interacting protein)
- JPH4 (junctophilin 4)
- BEX1 (brain expressed X-linked 1)
- SLC8A2 (solute carrier family 8 member A2)
- ST8SIA3 (ST8 alpha-N-acetyl-neuraminide alpha-2,8-sialyltransferase 3)
- CHRNA3 (cholinergic receptor nicotinic alpha 3 subunit)
- FAM171B (family with sequence similarity 171 member B)
- CAMK2B (calcium/calmodulin dependent protein kinase II beta)
- B4GAT1 (beta-1,4-glucuronyltransferase 1)
- EVL (Enah/Vasp-like)
- CYB561 (cytochrome b561)
- CHGA (chromogranin A)
- RIPPLY2 (ripply transcriptional repressor 2)
- FRRS1L (ferric chelate reductase 1 like)
- SYT9 (synaptotagmin 9)
- UNC80 (unc-80 subunit of NALCN channel complex)
- MAP6 (microtubule associated protein 6)
- TTC8 (tetratricopeptide repeat domain 8)
- TMEM25 (transmembrane protein 25)
- CDS2 (CDP-diacylglycerol synthase 2)
- TH (tyrosine hydroxylase)
- REEP1 (receptor accessory protein 1)
- QDPR (quinoid dihydropteridine reductase)
- DUSP26 (dual specificity phosphatase 26)
- FBXL16 (F-box and leucine rich repeat protein 16)
- TCEAL6 (transcription elongation factor A like 6)
- SCG5 (secretogranin V)
- GARNL3 (GTPase activating Rap/RanGAP domain like 3)
- BTRC (beta-transducin repeat containing E3 ubiquitin protein ligase)
- KCNQ2 (potassium voltage-gated channel subfamily Q member 2)
- DBH (dopamine beta-hydroxylase)
- CDK5R2 (cyclin dependent kinase 5 regulatory subunit 2)
- CELF3 (CUGBP Elav-like family member 3)
- NAP1L5 (nucleosome assembly protein 1 like 5)
- MPP2 (MAGUK p55 scaffold protein 2)
- NYAP1 (neuronal tyrosine phosphorylated phosphoinositide-3-kinase adaptor 1)
- IDS (iduronate 2-sulfatase)
- PAK3 (p21 (RAC1) activated kinase 3)
- CHGB (chromogranin B)
- ZNF25 (zinc finger protein 25)
- SCG2 (secretogranin II)
- TBC1D9 (TBC1 domain family member 9)
- TMEM63C (transmembrane protein 63C)
- NOS1AP (nitric oxide synthase 1 adaptor protein)
- FAIM2 (Fas apoptotic inhibitory molecule 2)
- ANKRD30A (ankyrin repeat domain 30A)
- NEURL1 (neuralized E3 ubiquitin protein ligase 1)
- GPR22 (G protein-coupled receptor 22)
- NECAP1 (NECAP endocytosis associated 1)
- AP3B2 (adaptor related protein complex 3 subunit beta 2)
- SLC4A8 (solute carrier family 4 member 8)
- STMN2 (stathmin 2)
- TMEM130 (transmembrane protein 130)
- ATP1A3 (ATPase Na+/K+ transporting subunit alpha 3)
- SCN3B (sodium voltage-gated channel beta subunit 3)
- SPATA46 (spermatogenesis associated 46)
- MAPT (microtubule associated protein tau)
- AKAIN1 (A-kinase anchor inhibitor 1)
- CELF4 (CUGBP Elav-like family member 4)
- HACD3 (3-hydroxyacyl-CoA dehydratase 3)
- KIFAP3 (kinesin associated protein 3)
- HCN1 (hyperpolarization activated cyclic nucleotide gated potassium channel 1)
- TMEM179 (transmembrane protein 179)
- DISP2 (dispatched RND transporter family member 2)
- UNC13A (unc-13 homolog A)
- CPLX2 (complexin 2)
- GREB1L (GREB1 like retinoic acid receptor coactivator)
- SYT1 (synaptotagmin 1)
- MAPK8IP2 (mitogen-activated protein kinase 8 interacting protein 2)
- SVOP (SV2 related protein)
- TSPYL4 (TSPY like 4)
- TUB (TUB bipartite transcription factor)
- JAKMIP1 (janus kinase and microtubule interacting protein 1)
- RAB3C (RAB3C, member RAS oncogene family)
- OR13G1 (olfactory receptor family 13 subfamily G member 1)
- DUX4 (double homeobox 4)
- TCEAL7 (transcription elongation factor A like 7)
- DRD2 (dopamine receptor D2)
- SYT4 (synaptotagmin 4)
- EEF1A2 (eukaryotic translation elongation factor 1 alpha 2)
- NKAIN1 (sodium/potassium transporting ATPase interacting 1)
- HNRNPUL2-BSCL2 (HNRNPUL2-BSCL2 readthrough (NMD candidate))
- CHRNB2 (cholinergic receptor nicotinic beta 2 subunit)
- RUNDC3A (RUN domain containing 3A)
- SYP (synaptophysin)
- RIMBP2 (RIMS binding protein 2)
- NEK10 (NIMA related kinase 10)
- HTATSF1 (HIV-1 Tat specific factor 1)
- TAGLN3 (transgelin 3)
- SLC24A2 (solute carrier family 24 member 2)
- ELAVL4 (ELAV like RNA binding protein 4)
- INA (internexin neuronal intermediate filament protein alpha)
- STH (saitohin)
- BSCL2 (BSCL2 lipid droplet biogenesis associated, seipin)
- NSG2 (neuronal vesicle trafficking associated 2)
- SEZ6L2 (seizure related 6 homolog like 2)
